regulation of positive thymic T cell selection
Rattus norvegicus, Gene Ontology annotations

Any process that modulates the frequency, rate or extent of positive thymic T cell selection.

Identifier: GO:1902232
Synonyms: regulation of positive thymic T lymphocyte selection; regulation of positive thymic T-cell selection; regulation of positive thymic T-lymphocyte selection
Parent terms: is a regulation of T cell differentiation in thymus
Regulates: regulates positive thymic T cell selection
Child terms with annotated genes: negative regulation of positive thymic T cell selection (1)
Aspect: biological process
Evidence codes: IEA electronic annotation; ISO sequence orthology

Genes annotated directly (2):
- Tox (thymocyte selection-associated high mobility group box): involved in, IEA; ISO
- Foxn1 (forkhead box N1): involved in, IEA; ISO

Further genes annotated to more specific terms (1):
Ptpn2
